# TRACHEA (BULK TISSUE)

Organism: Homo sapiens
Source: Enrichr library ARCHS4 Tissues
Set type: genes most highly and specifically expressed in a cell line or tissue across uniformly processed public RNA-seq samples
Resource: http://amp.pharm.mssm.edu/archs4

Genes (2316):
A2ML1, A4GALT, AADACL2, ABCA1, ABCA12, ABCA13, ABCB1, ABCB4, ABCC6P1, ABLIM3, ABT1P1, ACER2, ACKR5, ACMSD, ACOT6, ACP4, ACR, ACSM4, ACSM5, ACSM5P1, ACTBL2, ACTG1P3, ACTL10, ACTL7A, ACTL7B,
ACTRT3, ADAD2, ADAM12, ADAM15, ADAM20, ADAM20P1, ADAM21, ADAM7, ADAM9, ADAMTS1, ADAMTS15, ADAMTS19, ADAMTS3, ADAMTS5, ADAMTS9, ADAMTSL1, ADAMTSL4, ADCY4, ADCY6, ADCY9, ADGB, ADGRA2, ADGRD1, ADGRF4, ADGRL2,
ADGRL4, ADH1A, ADH1B, ADH1C, ADH6, ADH7, ADIPOQ, ADIRF, ADM, ADO, ADORA1, ADRB3, AFAP1L1, AGAP10P, AGAP13P, AGAP5, AGGF1P3, AGKP1, AGR2, AGRN, AHNAK, AHNAK2, AIG1P1, AJUBA, AK3P5,
AKAP17BP, AKR1B10, AKR1C1, AKR1C2, AKR1C3, AKR1C5P, AKR1C7P, AKR1C8, AKR1E2, AKR7A2P1, ALDH1A3, ALDH1L2, ALDH3A1, ALDH3B2, ALG10, ALG1L2, ALKAL2, ALOX15B, ALS2CL, ALX3, ALX4, AMD1P1, AMOTL1, AMOTL2, AMTN,
AMZ1, ANG, ANGPTL1, ANGPTL3, ANGPTL7, ANKDD1B, ANKEF1, ANKFN1, ANKRD18A, ANKRD18B, ANKRD18CP, ANKRD18DP, ANKRD18EP, ANKRD2, ANKRD20A10P, ANKRD20A11P, ANKRD20A17P, ANKRD20A9P, ANKRD30BL, ANKRD30BP2, ANKRD35, ANKRD62P1, ANKRD65, ANKRD66, ANO1,
ANOS2P, ANTXRL, ANTXRLP1, ANXA8, ANXA8L1, AOX1, API5P2, APOBEC4, AQP2, AQP3, AQP5, ARHGAP10, ARHGAP20, ARHGAP23, ARHGAP23P1, ARHGAP40, ARHGAP42, ARHGEF16, ARHGEF17, ARHGEF19, ARHGEF25, ARHGEF28, ARHGEF34P, ARHGEF35, ARHGEF37,
ARHGEF5, ARL4AP1, ARL4D, ARMC3, ARMC5, ARMCX2, ARSI, ARSJ, ARSLP1, ASAP2, ASAP3, ASCL5, ASPN, ASS1, ATE1OSP, ATG101, ATG12P2, ATOH8, ATP10D, ATP12A, ATP13A4, ATP1B1P1, ATP2A1, ATP2C2, ATP5MKP1,
ATP6V0E1P1, ATP6V1G1P6, ATP8A2P2, ATP8B1, ATXN3L, AVPI1, B3GNT3, B3GNT9, BACE2, BAK1P2, BBOF1, BCAR1, BCAR3, BCRP2, BDKRB2, BDNF, BEND3P1, BEND3P3, BHLHA15, BICDL2, BIVM-ERCC5, BLID, BMAL2, BMP2, BMP2KL,
BMPR1AP1, BMS1P10, BMS1P2, BMS1P21, BMS1P22, BMS1P3, BMS1P4, BMS1P7, BNC1, BNIP3P4, BNIP3P40, BNIP3P42, BNIP3P8, BOD1L2, BPIFA4P, BPIFB1, BPIFB2, BPIFB9P, BRD7P4, BRI3P1, BTC, BUB1B-PAK6, BUD13P1, C11orf16, C1orf116,
C1QTNF1, C1QTNF3-AMACR, C1QTNF7, C1QTNF9, C1QTNF9B, C1RL, C2CD4D, C4A, C4B, CA12, CA15P2, CA3, CA9, CACFD1, CALCB, CALML3, CAND2, CAP2P1, CAPN14, CAPN3, CAPN5, CAPN9, CAPNS2, CASP14, CATSPERT,
CAV1, CAVIN1, CAVIN3, CBLC, CBR3, CBS, CBY3, CC2D2B, CCDC102A, CCDC13, CCDC134, CCDC144NL, CCDC146, CCDC150P1, CCDC166, CCDC17, CCDC179, CCDC183, CCDC190, CCDC192, CCDC197, CCDC33, CCDC68, CCDC74A, CCDC74B,
CCDC78, CCDC80, CCDC89, CCIN, CCKAR, CCL21, CCL27, CCN4, CCNA1, CCND1, CCND3P1, CCNO, CCNQ, CCT7P1, CD109, CD164L2, CD177, CD5L, CD9, CD99P1, CDC14B, CDC42BPB, CDC42BPG, CDC42EP3P1, CDC42EP4,
CDC42EP5, CDC50B, CDC50CP, CDCA4P1, CDCA4P4, CDCP1, CDH1, CDH11, CDH16, CDH3, CDIPTOSP, CDK3, CDKL4, CDKN1A, CDKN2B, CDRT15, CDS1, CDY4P, CEACAM6, CEACAMP10, CEBPD, CEL, CEMIP, CENPB, CEP131,
CEP164P1, CEP170B, CEP295NL, CERS3, CFAP100, CFAP144, CFAP157, CFAP43, CFAP47, CFAP65, CFAP99, CFB, CFH, CGB7, CHAD, CHADL, CHCHD2P11, CHCHD3P2, CHCHD4P5, CHPF, CHRM1, CHRNG, CHST3, CHST4, CHSY3,
CICP14, CICP16, CICP6, CIDEA, CIDEC, CILP, CIMAP1A, CLCA2, CLCA3P, CLCA4, CLDN1, CLDN14, CLDN20, CLDN23, CLDN24, CLDN34, CLDN7, CLIC4P1, CLIP4, CLMP, CLPB, CLTCL1, CLXN, CMTM2, CMYA5,
CNOT12, CNTNAP3P2, COCH, COL10A1, COL12A1, COL14A1, COL16A1, COL17A1, COL18A1, COL21A1, COL3A1, COL4A1, COL4A2, COL4A3, COL4A4, COL4A5, COL4A6, COL5A2, COL6A1, COL6A2, COL6A6, COL7A1, COL8A2, COLEC10, COP1P1,
COX6B1P5, COX6CP14, COX7BP1, COXFA4L2, CPA6, CPEB2, CPLANE2, CPLX3, CPXM2, CRACR2B, CRIPTOP5, CRISP3, CROCC2, CRYBA1, CRYBG2, CRYBG3, CRYZP1, CSAG3, CSNK1A1P1, CSNK2A3, CSPG4, CSPG4P10, CSPG4P11, CSPG4P13, CSPG4P5,
CSTA, CT62, CTAGE6, CTAGE8, CTBP2P8, CTF2P, CTNNBIP1, CTRB2, CUBNP3, CUL9, CWH43, CXCL17, CYCSP28, CYCSP29, CYGB, CYP19A1, CYP1B1, CYP24A1, CYP2G1P, CYP2T1P, CYP2U1, CYP39A1, CYP4F12, CYP4F23P, CYP4F25P,
CYP4F29P, CYP4F30P, CYP4F32P, CYS1, CYSRT1, DAB2IP, DCAF8L2, DCDC2B, DCDC2C, DCST1, DDI2, DDIT4, DDIT4L, DDN, DDTP1, DDX10P1, DDX18P1, DDX18P5, DEFB109B, DEFB109D, DES, DEXI, DFFBP1, DHCR24, DHH,
DHRS4L1, DIO2, DIP2C-AS1, DIRC3, DKK1, DKK3, DMBT1, DMRTA1, DMRTA2, DNAAF19, DNAAF3, DNAH10, DNAH11, DNAH12, DNAH5, DNAI3, DNAJB13, DNAJB8, DNAJC19P5, DNASE1L2, DNM1P38, DNM1P47, DNM1P51, DNMBP, DOCK1,
DOK7, DPPA2P1, DPPA2P4, DPPA3P2, DPRXP1, DPRXP5, DPYS, DRC1, DRC11, DRC11L, DRC7, DRICH1, DSC2, DSE, DSG1, DSG3, DUOX1, DUOXA1, DUS2, DUSP5P1, DUSP8P1, DUSP8P2, DUTP7, DUX4L26, DUX4L50,
DUXAP8, DUXAP9, DUXB, DVL1, DYNC2H1, DYNLT4, DYRK3, DZIP1L, EBAG9P1, ECM2, EDDM3B, EDDM3CP, EDN2, EDNRA, EEF1A1P39, EEF1DP2, EEF2KMT, EFEMP1, EFNB1, EFS, EGFLAM, EGFR, EHBP1, EHD2, EHF,
EIF1AXP2, EIF2AK3, EIF4A1P11, EIF4BP5, EIF4E2P1, EIF4EBP1P1, EIF5AP3, ELF3, ELMO3, ELOA2, ELOA3BP, ELOA3DP, ELOA3P, ELOBP4, EMILIN1, EML2, ENDOD1, ENDOU, ENO4, ENPP7P1, ENPP7P10, ENPP7P12, ENPP7P2, ENPP7P3, ENPP7P4,
ENPP7P5, ENPP7P7, ENPP7P8, ENTPD3, ENTPD7, EPAS1, EPB41L5, EPHA2, EPHA3, EPHB3, EPHB4, EPN3, EPPK1, EPS8L1, EPS8L2, ERICH2, ERICH3, ERICH6, ERLEC1P1, ERMAP, ERVFRD-1, ERVV-1, ESRP2, ESRRA, ESRRAP2,
ETDB, ETNK2, EVA1C, EVC, EVC2, EVPL, EVPLL, EXT1, EYA2, EYA4, FABP5P5, FADD, FAM114A1, FAM182B, FAM187A, FAM187B2P, FAM20A, FAM216B, FAM228A, FAM238B, FAM25BP, FAM27B, FAM27E3, FAM3D, FAM86B1,
FAM86B2, FAM86EP, FAM86FP, FAM86HP, FAM86KP, FAM86MP, FAM90A1, FAM90A11, FAM90A12, FAM90A20, FAM90A24, FAM90A26, FAM90A2P, FAM91A1, FAM91A3P, FANK1, FAP, FAR2P4, FASN, FAT1, FAT2, FAT4, FATE1, FBLN1, FBLN2,
FBN1, FBN2, FBP2, FBXL13, FBXL14, FBXL19, FBXL22, FBXO32, FBXW10B, FCF1P5, FCF1P8, FDCSP, FDPSP2, FDPSP7, FDXR, FER1L5, FER1L6, FERD3L, FERMT1, FEZF2, FGF10, FGF11, FGF14, FGF2, FGF7,
FGFBP1, FGFR3, FHIP1A, FHOD3, FIBCD1, FIBIN, FIGNL2, FKBP10, FKBP4P1, FLG, FLNA, FLNB, FLNC, FLRT1, FMO2, FMO6P, FN1, FNDC11, FOLR1, FOXA1, FOXB2, FOXC1, FOXC2, FOXD1, FOXE1,
FOXF1, FOXF2, FOXL1, FOXQ1, FREM3, FRG2KP, FRMD6, FRMPD2, FSBP, FSCN1, FSCN2, FSIP1, FST, FSTL1, FSTL3, FTCDNL1, FTH1P24, FTH1P25, FUT3, FXYD3, FZD1, FZD6, FZD8, G0S2, GALNT12,
GALNT15, GALNT18, GALNT5, GAPDHP49, GAPDHS, GAREM1, GARIN4, GAS1, GAS6, GASK1A, GASK1B, GATA6, GCM2, GCSHP3, GDF10, GDF15, GDF5, GDF7, GEM, GFER, GHRL, GJA1, GJA1P1, GJA3, GJA5,
GJA9, GJB2, GJB3, GJB4, GJB5, GJB6, GJC2, GJC3, GJD3, GLIS2, GLIS3, GLTPD2, GLUD1P3, GLUD1P6, GLUD2, GLYCTK, GNG12, GNRHR, GOLGA2P10, GOLGA2P7, GOLGA2P8, GOLGA8M, GPAT2, GPC1, GPC6,
GPR146, GPR151, GPR153, GPR176, GPR39, GPR52, GPR79P, GPR87, GPRC5D, GRB7, GRHL2, GRHL3, GRIFIN, GSG1L, GSTM3P2, GTF2IP23, GTF2IP5, GTF2IP9, GTF3AP1, GTF3AP2, GUCY2F, GUSBP8, GUSBP9, H1-1, H1-12P,
H1-2, H1-3, H1-4, H1-5, H1-6, H2AC11, H2AC12, H2AC13, H2AC14, H2AC15, H2AC16, H2AC17, H2AC19, H2AC20, H2AC21, H2AC4, H2AC6, H2AC7, H2AC8, H2BC10, H2BC11, H2BC12, H2BC12L, H2BC13, H2BC14,
H2BC17, H2BC18, H2BC3, H2BC4, H2BC5, H2BC6, H2BC7, H2BC8, H2BC9, H2BP1, H2BP2, H3-4, H3-7, H3C1, H3C10, H3C11, H3C12, H3C13, H3C14, H3C15, H3C2, H3C3, H3C6, H3C7, H3C8,
H3P4, H4C1, H4C11, H4C13, H4C14, H4C16, H4C2, H4C4, H4C5, H4C6, H4C8, HAND2, HAS2, HAS3, HCAR2, HCG22, HCG4, HCG4P8, HCG9P5, HDX, HELZ2, HERC2P7, HIF1AP1, HLA-DPB2, HLA-Z,
HMCN1, HMGA1P5, HMGB1P21, HMGB1P35, HMGB3P14, HMGB3P20, HMGB3P9, HMGB4, HMGN1P12, HMGN2P15, HMGN2P20, HMGN2P28, HMGN2P35, HMGN2P38, HMGN2P5, HNRNPA1P29, HNRNPA1P57, HNRNPA1P68, HOXA1, HOXA3, HOXA4, HOXA6, HOXB2, HOXB3, HOXB4,
HOXC12, HR, HRNR, HS3ST2, HS3ST3A1, HS3ST4, HS6ST1P1, HSD11B1, HSD11B2, HSD17B3, HSD3BP5, HSF2BP, HSFY2, HSPA12A, HSPA8P19, HSPB8, HSPD1P11, HSPE1P21, HSPE1P26, HSPG2, HTR2B, HTRA1, HYAL2, IBSP, ID1,
IDI2, IDSP1, IER5L, IFITM4P, IFNA1, IFNE, IFNWP19, IFT140, IFT70A, IFT70B, IGFBP3, IGFBP4, IGFBP5, IGFBP6, IGFL3, IGHE, IGHJ4, IGHJ5, IGHJ6, IGHV1-58, IGHV2-26, IGHV2-70, IGHV4-55, IGKJ1, IGKJ2,
IGKJ3, IGKJ4, IGKJ5, IGKV1-33, IGKV1-6, IGKV1OR-2, IGKV1OR2-1, IGKV1OR2-6, IGKV2-29, IGKV2-40, IGLV1-51, IGLV5-52, IGLVIVOR22-2, IGSF5, IL13RA2, IL17REL, IL1A, IL20RA, IL20RB, IL21, IL33, IL33R, IL34, IL36A, IL36R,
IL36RN, IL6, IL6ST, IL9RP3, ILF2P1, IMMP1LP1, IMP3P2, IMPA1P1, IMPG1, INCA1, INHCAP, INPP5A, INSYN2A, INSYN2B, IQCH, IQUB, IRF5P1, IRF6, IRGC, IRS1, IRX1, IRX2, IRX4, ISCA1P4, ISLR,
ISY1-RAB43, ITGA2, ITGA3, ITGA5, ITGA6, ITGAV, ITGB3, ITGB4, ITGB6, ITGBL1, ITPKC, ITPR3, ITPRID1, ITPRIPL2, IVL, JAG1, JAG2, KAAG1, KARS1P1, KAZALD1, KBTBD11-OT1, KCNE2, KCNG1, KCNG2, KCNJ13,
KCNJ8, KCNK1, KCNK15, KCNMA1, KCTD14, KDELR3, KDM4D, KDM4E, KERA, KIAA1549L, KIAA1614, KIF28P, KIRREL1, KITLG, KIZ, KLF15, KLF17P1, KLF17P2, KLHL11, KLHL13, KLHL41, KLK5, KLRA1P, KNOP1P2, KPNA7,
KRT13, KRT14, KRT15, KRT16, KRT16P6, KRT17, KRT17P2, KRT17P3, KRT17P4, KRT17P5, KRT18P12, KRT18P31, KRT18P57, KRT18P60, KRT18P61, KRT18P62, KRT18P7, KRT19, KRT23, KRT24, KRT4, KRT5, KRT6A, KRT6B, KRT7,
KRT75, KRT78, KRT80, KRT81, KRT84, KRT86, KRT87P, KRT89P, KRT8P29, KRT8P3, KRT8P44, KRT8P46, KRT8P47, KRT8P50, KRTAP5-10, KRTAP5-11, KRTAP5-2, LAD1, LAGE3P1, LAMA2, LAMA3, LAMA5, LAMB1, LAMB2, LAMB3,
LAMC1, LAMC2, LAP3P1, LARP6, LAYN, LBX2, LCN1, LCN2, LDC1P, LDHAL6B, LDHAL6FP, LEMD1, LENEP, LEPR, LGALS7, LGALS7B, LGALS9B, LGR6, LHB, LIF, LIFR, LINC00328-2P, LINC00431, LINC00674, LINC01347,
LIPC, LIPK, LMAN1L, LMNA, LMNTD2, LMO7, LMO7DN, LMOD1, LOX, LOXL1, LOXL2, LOXL4, LPAR1, LPAR3, LRCOL1, LRIG3, LRP1, LRP11, LRP4, LRP5, LRRC18, LRRC26, LRRC32, LRRC37A15P, LRRC37A17P,
LRRC46, LRRC77P, LRRN4, LRTM3, LTBP1, LTBP2, LTF, LUM, LURAP1L, LY6D, LY6K, LY75-CD302, LZTS2, MAL2, MALL, MAMDC2, MAOA, MAP1LC3BP1, MAP3K19, MAP3K6, MAPK15, MAPK6P3, MAPK8IP1, MAPRE2, MARCHF10,
MARCKSL1P1, MARK2P8, MARK3P1, MATN1, MATN3, MBL1P, MBLAC1, MBOAT1, MC1R, MCC, MCCD1P2, MCHR2, MDFI, ME1, MECOM, MED28P3, MED28P7, MEDAG, MEI4, MEIOSIN, MEIS3P1, MELTF, MEOX2, MESTP1, MET,
METRN, METTL27, MEX3D, MFAP3, MGAM2, MGAT2, MIA, MICALL2, MID2, MIPEP, MIPEPP3, MISFA, MISP, MKRN5P, MME, MMP1, MMP10, MMP12, MMP14, MMP2, MMP20, MMP24, MMP28, MMP3, MMP7,
MMRN2, MOCS1, MOXD1, MOXD2P, MPZL2, MRAP, MRC2, MRGPRF, MROH1, MROH3P, MRPL35P3, MRPL57P8, MRPS10P1, MRPS31P4, MRPS6P2, MS4A15, MSH4, MSLN, MSLNL, MSMB, MST1, MST1R, MT1A, MT1E, MT1JP,
MT1L, MT1M, MT1X, MTAPP1, MTATP6P15, MTATP6P16, MTCO1P55, MTCO2P16, MTHFD1L, MUC15, MUC16, MUC22, MUC5AC, MUC5B, MUC7, MUSK, MXRA5, MXRA8, MYBPC1, MYCL, MYH1, MYH16, MYH2, MYL6BP1, MYL6P4,
MYLK, MYLK4, MYO1B, MYO1C, MYO1D, MYO1H, MYO5B, MYOC, MYOF, MYOT, MZT1P1, NAB1, NAGS, NANOGP5, NAPRT, NAV2, NBEAP3, NBL1, NBPF3, NBPF4, NBPF5P, NCBP2L, NCOR1P1, NCS1, NDUFA3P1,
NDUFA3P2, NDUFA8P1, NDUFAF4P1, NDUFAF4P4, NDUFB4P1, NDUFB4P6, NECTIN4, NEK10, NEK11, NENFP2, NEURL1B, NEURL2, NEURL4, NFATC4, NGF, NGFR, NHSL3, NIBAN2, NID2, NIP7P3, NKX2-1, NLGN4Y, NLRP10, NLRP3P1, NNMT,
NOTCH1, NOTCH2NLA, NOTCH3, NOVA2, NPHP3-ACAD11, NPM1P26, NPNT, NPPA, NPR1, NPR2, NPY2R, NQO1, NR2E3, NR2F6, NRAP, NRG2, NRP1, NRSN1, NSFP1, NT5C1B, NT5E, NTF3, NTF4, NTN3, NUDT19P5,
NUP210P3, NUPR2, NUS1P2, NUTM2A, NUTM2B, NUTM2D, NXF2, NXF2B, NXPE2, NYNRIN, ODAD1, ODAM, ODF4, OFD1P17, OFD1P6Y, OGFOD2, OGN, OLFM5P, OMG, OMP, ONECUT2, OPLAH, OR10AB1P, OR10D1P, OR10Y1P,
OR13D3P, OR1R1, OR2A1, OR2A13P, OR2A42, OR2A7, OR2A9P, OR2AO1P, OR2C3, OR2D3, OR3A3, OR4F3, OR4N2, OR51K1P, OR52H1, OR52H2P, OR52I1, OR52V1P, OR56B4, OR5AH1P, OR5BA1P, OR5BK1P, OR5BT1P, OR5E1P, OR6E1P,
OR6L1P, OR6L2P, OR7A5, OR7E126P, OR7E12P, OR7E13P, OR7E14P, OR7E2P, OR7E36P, OR7E47P, OR7E55P, OR7M1P, OR8T1P, OR9A3P, ORAI3, OSBPL5, OSMR, OSR1, OSR2, OSTCP8, OVCA2, OVCH2, OVOL1, OVOL2, OXCT2,
OXCT2P1, OXGR1, P2RY1, P3H3, P4HA2, PA2G4P4, PABPC5, PACSIN3, PADI1, PAGE2, PAGE2B, PAGE5, PALM2AKAP2, PAMR1, PANX1, PAPLN, PAPPA, PAPPA2, PARD3, PARD3B, PARG, PARGP1, PARP4P3, PATE3, PAX8,
PAX9, PC, PCBP2P1, PCBP4, PCDH1, PCDH7, PCDH8P1, PCDHGA11, PCDHGA12, PCDHGA2, PCDHGA7, PCDHGA9, PCDHGB1, PCDHGB3, PCDHGB4, PCDHGB5, PCDHGB7, PCDHGB9P, PCDHGC5, PCNAP1, PCOLCE, PCOLCE2, PDE5A, PDGFRA, PDHA1P1,
PDLIM4, PDPK2P, PDZK1, PDZK1P1, PELI3, PENK, PERP, PEX6, PFN1P10, PFN1P2, PFN1P3, PFN1P4, PFN1P6, PFN1P8, PGA4, PGA5, PGAM1P11, PGAM1P4, PGAM2, PGBD4P3, PGF, PGLYRP3, PGLYRP4, PGM5, PGM5P4,
PHB1P12, PHB1P13, PHB1P19, PHB1P2, PHB1P21, PHB1P6, PHEX, PHKA1, PHLDA1, PHLDA3, PHLDB2, PI3, PIEZO1, PIP, PIP5K1P1, PITPNM3, PITX1, PIWIL4, PKD1L3, PKD1P1, PKD1P5, PKDCC, PKHD1L1, PKP1, PKP3,
PLA2R1, PLAC1, PLAC9, PLAT, PLAU, PLCB3, PLCD1, PLCG2, PLCH2, PLEC, PLEK2, PLEKHF1, PLEKHG4, PLEKHG5, PLEKHG7, PLEKHN1, PLIN4, PLLP, PLXNA1, PLXNB1, PLXNB3, PNLIPRP3, PNOC, PODN, POF1B,
POGLUT2P1, POLHP1, POLR1E, POLR3DP1, POM121L6P, POM121L9P, POSTN, POTEB3, POU3F3, POU5F1P5, PPEF2, PPIC, PPIEL, PPIHP1, PPL, PPP1R14BP5, PPP1R16A, PPP1R1AP1, PPP1R26P1, PPP1R2B, PPP1R2P1, PPP1R2P2, PPP1R2P6, PPP1R3C, PPP1R42,
PPP1R8P1, PPP1R9B, PRB1, PRB2, PRB3, PRB4, PRDM6, PRDX2P3, PRDX3P4, PRELID1P3, PRH2, PRICKLE2, PRIM2, PRKG1, PRMT1P1, PROS1, PROSER2, PRPH, PRR13P1, PRR13P2, PRR15L, PRR25, PRR4, PRRX1, PRRX2,
PRSS12, PRSS22, PRSS3, PRSS48, PRSS51, PRSS8, PSCA, PSD3, PSG1, PSG3, PSG4, PSG7, PSG9, PSMA2P1, PSMD10P1, PSPC1P1, PTCH2, PTCHD3P1, PTGER1, PTGFR, PTGFRN, PTGS2, PTHLH, PTP4A1P3, PTP4A1P6,
PTPN13, PTPN20, PTPN21, PTPRG, PTPRK, PTPRQ, PTPRU, PTX3, PVALEF, PVR, PWWP2B, PXDC1, PXDN, PYCR1, PYGB, PYY2, QRFP, QRSL1P3, RAB11FIP1P1, RAB11FIP5, RAB23, RAB27B, RAB28P5, RAB38, RAB3IL1,
RAB40A, RAB40AL, RAB43, RAB43P1, RAB5CP1, RAET1E, RAET1G, RAET1L, RAF1P1, RAG1, RAPGEF3, RARB, RARG, RARRES1, RASGRF2, RASL12, RASSF10, RBBP4P2, RBBP8NL, RBM22P4, RBM43P1, RBMX2P1, RBMXL3, RBPMSLP, RCN1,
RCN1P2, RDH10, REC114, RECQL4, REG3G, RELL1, RELN, REP15, RETSAT, RFLNA, RFPL3, RGMB, RHBDF1, RHCG, RHOD, RHOV, RHOXF1P1, RIC1, RIMBP3, RIMBP3C, RIN1, RIPK4, RITA1, RNASE4, RNASE7,
RND3, RNF126P1, RNF128, RNF152P1, RNF169, RNF224, RNF225, RNF32, RNF39, RNY4P13, ROCK1P1, ROPN1L, ROR2, RPEP4, RPL12P31, RPL13P4, RPL13P6, RPL17P17, RPL17P40, RPL18P10, RPL21P108, RPL23AP1, RPL23AP11, RPL23AP23, RPL23AP32,
RPL23AP34, RPL23AP36, RPL23AP50, RPL23AP51, RPL23AP53, RPL23AP64, RPL29P14, RPL29P23, RPL31P58, RPL31P60, RPL35AP3, RPL38P3, RPL7AP28, RPL7AP65, RPL7L1P12, RPL7L1P9, RPL7P14, RPL7P42, RPL7P43, RPLP1P13, RPS12P5, RPS20P15, RPS20P20, RPS20P33, RPS21P4,
RPS27P16, RPS29P22, RPS2P41, RPS2P44, RPS3AP2, RPS3AP23, RPS3AP34, RPS3P2, RPS4XP16, RPS9P1, RPSAP16, RPSAP32, RPSAP41, RPSAP52, RPSAP6, RPTN, RRAD, RRN3P2, RSL24D1P5, RSU1P2, RSU1P3, RTEL1P1, RTL1, RXFP4, RYKP1,
S100A16, S100A2, S100A3, S100A7, S100P, SAA1, SAA2, SAA2-SAA4, SAA4, SACK1A, SACK1B, SACK1E, SACK1G, SACK1H, SAMD11P1, SAMD13, SAMM50P1, SAPCD2, SAPCD2P3, SAXO2, SBSN, SCAMP1, SCAND3, SCARA3, SCARA5,
SCEL, SCGB1A1, SCGB3A1, SCN9A, SCNN1B, SCNN1G, SCRIB, SDC1, SDC4, SDCBP2, SDHCP3, SDK1, SDR16C5, SEBOX, SEC14L2, SEC16B, SEL1L3, SELE, SEMA3A, SEMA3B, SEMA3C, SEMA3F, SEPTIN14P19, SEPTIN7P6, SEPTIN7P9,
SERHL2, SERINC2, SERPINA3, SERPINB12, SERPINB13, SERPINB2, SERPINB3, SERPINB4, SERPINB5, SERPINB7, SERPINE1, SERPINH1, SERTM2, SETP6, SFN, SFRP1, SFRP4, SFTA3, SFTPA2, SGMS2, SH2D4A, SH2D5, SH3BP1, SH3BP4, SH3D19,
SH3GL1P2, SH3PXD2B, SHB, SHC3, SHROOM3, SIGLEC22P, SIX1, SIX2, SIX4, SIX5, SKOR2, SLC10A6, SLC13A2, SLC16A6P1, SLC1A1, SLC22A13, SLC22A3, SLC22A4, SLC25A10, SLC25A14P1, SLC25A15P5, SLC25A18, SLC25A1P5, SLC25A24P1, SLC25A24P2,
SLC25A39P1, SLC25A47P1, SLC25A51, SLC25A52, SLC26A1, SLC26A7, SLC28A3, SLC2A10, SLC2A12, SLC2A3P1, SLC2A3P4, SLC2A9, SLC34A3, SLC35G6, SLC38A5, SLC39A14, SLC44A3, SLC4A11, SLC5A8, SLC66A1LP, SLC6A14, SLC6A15, SLC6A21P, SLC7A11, SLC7A4,
SLC7A5P1, SLC7A5P2, SLC9A3, SLC9A9, SLC9C2, SLFNL1, SLITRK6, SLPI, SLURP1, SMCO2, SMG1P1, SMG1P2, SMG1P3, SMG1P5, SMG1P6, SMG1P7, SMIM10L2A, SMIM10L2B, SMIM2, SMIM35, SMO, SMPDL3B, SMTN, SMURF1, SMURF2P1,
SNAI2, SNAP23P1, SNED1, SNRPCP19, SNRPCP3, SNRPCP9, SNRPGP12, SNRPGP18, SNRPGP4, SNX18, SNX18P12, SNX18P1Y, SNX18P2, SNX18P25, SNX18P26, SNX18P3, SNX18P7, SNX33, SOD3, SOWAHB, SOX10, SOX30, SP8, SPAAR, SPAG17,
SPAM1, SPATA12, SPATA18, SPATA20, SPATA20P1, SPATA22, SPATA31F1, SPDEF, SPDYE18, SPDYE6, SPEM1, SPESP1, SPINK13, SPINK5, SPINK7, SPRR1B, SPRR2A, SPRR3, SPSB1, SPTBN2, SPTBN5, SPTLC1P1, SRD5A2, SRD5A3, SRMP2,
SRMS, SRP54-AS1, SRPX, SRPX2, SSH3, SSPN, SSPOP, SSUH2, SSXP10, ST13P15, ST3GAL1P1, ST6GALNAC2, STAB2, STARD13, STARD5, STC2, STEAP1, STEAP1B, STEAP3, STK25P1, STOML3, STON1-GTF2A1L, STPG2, STRIP1, STUM,
STX19, SUGCT, SUGT1P1, SUGT1P2, SUGT1P3, SUMO2P15, SUMO2P8, SUPT20HL1, SUPT4H1P1, SVEP1, SVIL, SVIL2P, SYNM, SYT7, SYT8, SYTL5, TACSTD2, TANC1, TANC2, TAS1R3, TAS2R1, TAS2R12P, TAS2R13, TAS2R15P, TAS2R3,
TAS2R30, TAS2R43, TAS2R46, TAS2R50, TAS2R63P, TAS2R64P, TATDN1P1, TBC1D14, TBC1D16, TBC1D19, TBC1D2, TBC1D26, TBC1D29P, TBC1D3P5, TBL1Y, TBX18, TBX2, TBX3, TBX5, TCAF1P1, TCAF2P1, TCEA3, TCF21, TCL1B, TCN1,
TCP10L, TDH, TEAD3, TEKT1, TEKT4, TENM4, TENT5B, TEX101, TEX12, TEX13C, TEX21P, TEX26, TFAP2A, TFCP2L1, TG, TGFB3, TGFBI, TGFBR3L, TGM1, THBD, THBS1, THBS2, THBS3, THBS4, THRSP,
THSD1, THSD4, THUMPD3P1, TICAM2, TIMM9P1, TIMP3, TIMP4, TJP3, TKTL2, TLL1, TLN2, TLX1, TM4SF1, TMC3, TMCO5B, TMED11P, TMED6, TMED7-TICAM2, TMEM102, TMEM139, TMEM14EP, TMEM191A, TMEM191B, TMEM238L, TMEM247,
TMEM26, TMEM265, TMEM47, TMEM54, TMEM61, TMEM62, TMEM95, TMPRSS11A, TMPRSS11D, TMPRSS11E, TMPRSS11F, TMPRSS2, TMTC1, TMTC2, TMX2P1, TNC, TNFRSF10A, TNFRSF10D, TNFRSF12A, TNFRSF19, TNFRSF6B, TNPO1P1, TNPO1P3, TNRC18P1, TNS2,
TNS4, TNXB, TP53I13, TP53TG3, TP53TG3B, TP53TG3C, TP53TG3D, TP63, TP73, TPBG, TPBGL, TPM3P7, TPMTP2, TPST2P1, TPTE, TPTE2, TPTE2P3, TPTE2P4, TPTE2P5, TPTE2P6, TRABD2B, TRAJ53, TRAJ54, TREHP1, TRGV1,
TRHDE, TRIB3, TRIM17, TRIM26BP, TRIM29, TRIM31, TRIM7, TRIOBP, TRPC1, TRPC5OS, TRPM5, TRPV4, TSGA10IP, TSHR, TSLP, TSNAX-DISC1, TSPAN1, TSPAN11, TSPAN9, TSPYL6, TSSK1B, TSSK2, TSTD3P, TTC36, TTC6,
TTN, TUBA3C, TUBA3D, TUBA3E, TUBA4B, TUBB6, TUBB8P1, TUBBP5, TWIST1, TWIST2, TXNDC8, TYRO3P, UBE2CP1, UBE2D3P2, UBE2D3P3, UBE2L2, UBE2L4, UBE2Q2P16, UBE2Q2P6, UBE2V2P4, UBQLN3, UBXN8, UCN2, UGT1A6, UGT2B28,
UGT2B7, UHRF2P1, ULBP2, ULBP3, ULK4, ULK4P2, UNC13B, UNC5B, UNC5C, UNGP3, UOX, UPK1B, URAHP, USH1G, USH2A, USP17L1, USP17L4, USP9Y, UST, VANGL1, VASN, VCAM1, VCAN, VDAC1P4, VEGFC,
VENTXP6, VEPH1, VILL, VIT, VPS26BP1, VSTM2L, VTCN1, VWA1, VWA2, VWF, VWFP1, WARS2, WASHC2FP, WBP1LP2, WDR24, WDR38, WDR81, WEE2, WFDC6, WFIKKN2, WLS, WNT5B, WNT9A, XG, YAP1,
YBX1P3, YPEL4, ZBED6, ZBTB32, ZBTB45, ZBTB45P1, ZBTB45P2, ZBTB46, ZBTB47, ZBTB8OSP1, ZDHHC1, ZFHX3, ZFP41, ZFP91-CNTF, ZFP92, ZFY, ZFYVE9, ZG16B, ZIC5, ZKSCAN2, ZMYND10, ZNF101P2, ZNF112, ZNF132, ZNF137P,
ZNF185, ZNF205, ZNF29P, ZNF300P1, ZNF316, ZNF324B, ZNF337, ZNF354B, ZNF415P1, ZNF436, ZNF442, ZNF444P1, ZNF460, ZNF550, ZNF560, ZNF57, ZNF608, ZNF629, ZNF702P, ZNF705A, ZNF705EP, ZNF710, ZNF717, ZNF727, ZNF750,
ZNF75BP, ZNF805, ZNF839P1, ZNF845, ZNF860, ZNF883, ZNHIT2, ZNRF2P1, ZNRF2P2, ZP3RP, ZPLD1, ZPR1P1, ZRANB1, ZSCAN20, ZSCAN23, ZXDA
